Downbeat nystagmus
Homo sapiens, Human Phenotype Ontology gene annotations

Downbeat nystagmus is a type of fixation nystagmus with the fast phase beating in a downward direction. It generally increases when looking to the side and down and when lying prone.

Identifier: HP:0010545
Parent terms: is a Vertical nystagmus

Genes with this phenotype in their diseases (7):
- ANO10 (anoctamin 10): Adult-onset autosomal recessive cerebellar ataxia (ORPHA:284289, frequent); autosomal recessive spinocerebellar ataxia 10 (OMIM:613728, 3/8)
- CACNA1A (calcium voltage-gated channel subunit alpha1 A): episodic ataxia type 2 (OMIM:108500)
- COQ2 (coenzyme Q2, polyprenyltransferase): Multiple system atrophy, cerebellar type (ORPHA:227510, frequent)
- FAT2 (FAT atypical cadherin 2): spinocerebellar ataxia 45 (OMIM:617769, 1/1)
- FGF14 (fibroblast growth factor 14): spinocerebellar ataxia 27B (OMIM:620174, 50/199)
- PLA2G6 (phospholipase A2 group VI): PLA2G6-related neurodegeneration, infantile-onset (ORPHA:35069, very rare)
- RFC1 (replication factor C subunit 1): cerebellar ataxia with neuropathy and bilateral vestibular areflexia syndrome (OMIM:614575, 5/11)
